GO term: Golgi disassembly
Species: Mus musculus
Database: Gene Ontology annotations
Description: A cellular process that results in the breakdown of a Golgi apparatus that contributes to Golgi inheritance.
Identifier: GO:0090166
Synonyms: Golgi apparatus disassembly
Parent terms: is a Golgi organization; is a organelle disassembly; part of Golgi inheritance
Aspect: biological process
Evidence codes: IBA biological aspect of ancestor; IEA electronic annotation; ISO sequence orthology; ISS sequence or structural similarity

Genes annotated directly (6):
- Cdk1 (cyclin dependent kinase 1): involved in, ISS; ISO; IEA
- Golga2 (golgin A2): involved in, ISS; ISO
- Stx5a (syntaxin 5A): involved in, IEA; ISO
- Plk3 (polo like kinase 3): involved in, ISS; IBA; ISO
- Vrk1 (vaccinia related kinase 1): involved in, ISS; IEA; ISO
- Gbf1 (golgi-specific brefeldin A-resistance factor 1): involved in, ISO
